# keratoconus

Organism: Homo sapiens
Source: Alliance of Genome Resources disease annotations
Evidence codes: IAGP association of genotype and phenotype; IEA electronic annotation; IEP expression pattern

A corneal disease characterized by structural changes within the cornea causing it to thin and change, leading to a protruding conical shape.

Associated genes (15):
- FGA (fibrinogen alpha chain): marker, IEP PMID:24194634
- KERA (keratocan): marker, IEP PMID:11683372
- CNTF (ciliary neurotrophic factor): marker, IEP PMID:23489213
- MMP2 (matrix metallopeptidase 2): marker, IEP PMID:22580443
- PON1 (paraoxonase 1): marker, IEP PMID:23441349; IEP PMID:24148525
- VSX1 (visual system homeobox 1): implicated via orthology, IEA based on Vsx1 (Mmu) | implicated, IAGP PMID:15623752; IAGP PMID:21976959; IAGP PMID:18626569; 1 more
- BDNF (brain derived neurotrophic factor): marker, IEP PMID:23489213
- IL1A (interleukin 1 alpha): implicated, IAGP PMID:19043479
- FLG (filaggrin): implicated, IAGP PMID:21701148
- IL1B (interleukin 1 beta): implicated, IAGP PMID:23592922
- BMP4 (bone morphogenetic protein 4): marker, IEP PMID:19956410
- HGF (hepatocyte growth factor): implicated, IAGP PMID:24416191
- IL1RN (interleukin 1 receptor antagonist): implicated, IAGP PMID:23462747
- TUBA3D (tubulin alpha 3d): implicated, IAGP
- PPIP5K2 (diphosphoinositol pentakisphosphate kinase 2): implicated via orthology, IEA based on Ppip5k2 (Mmu)

Shown not to apply (1):
- VSX1 : not implicated, IAGP PMID:18216574; IAGP PMID:17960127

Identifier: DOID:10126
Synonyms: conical cornea
Parent terms: is a corneal disease
